Amino Acid Catabolic Process (GO:0009063)
Homo sapiens, Enrichr library GO Biological Process 2026

Set type: genes annotated to a Gene Ontology biological process
Resource: http://www.geneontology.org/

Genes (19):
- ABAT (4-aminobutyrate aminotransferase)
- ALDH5A1 (aldehyde dehydrogenase 5 family member A1)
- ALDH6A1 (aldehyde dehydrogenase 6 family member A1)
- BCAT2 (branched chain amino acid transaminase 2)
- BCKDHA (branched chain keto acid dehydrogenase E1 subunit alpha)
- BCKDHB (branched chain keto acid dehydrogenase E1 subunit beta)
- BCKDK (branched chain keto acid dehydrogenase kinase)
- DBT (dihydrolipoamide branched chain transacylase E2)
- DLD (dihydrolipoamide dehydrogenase)
- ECHS1 (enoyl-CoA hydratase, short chain 1)
- ETFA (electron transfer flavoprotein subunit alpha)
- ETFB (electron transfer flavoprotein subunit beta)
- HIBCH (3-hydroxyisobutyryl-CoA hydrolase)
- IL4I1 (interleukin 4 induced 1)
- IVD (isovaleryl-CoA dehydrogenase)
- MCCC1 (methylcrotonyl-CoA carboxylase subunit 1)
- MCCC2 (methylcrotonyl-CoA carboxylase subunit 2)
- PPM1K (protein phosphatase, Mg2+/Mn2+ dependent 1K)
- SLC25A44 (solute carrier family 25 member 44)
